Interleukin-10 signaling pathway
Rattus norvegicus, Rat Genome Database Pathway Ontology annotations

Interleukin-10 signaling is involved in various immunomodulatory functions. It promotes the release of immune mediators and antigen presentation, exerting important anti-inflammatory effects that may primarily characterize this family member. Signaling by Il-10 and the other members of the family activate the intracellular Jak-Stat cascade.

Identifier: PW:0000515
Parent terms: is a interleukin-10 family mediated signaling pathway
Evidence codes: IMP mutant phenotype; ISO sequence orthology

Genes annotated directly (7):
- Il10 (interleukin 10): IMP PMID:19428551; ISO PMID:15032600; ISO PMID:21115385
- Jak1 (Janus kinase 1): ISO PMID:21115385
- Stat3 (signal transducer and activator of transcription 3): IMP PMID:19428551; ISO PMID:21115385
- Stat1 (signal transducer and activator of transcription 1): ISO PMID:21115385
- Il10rb (interleukin 10 receptor subunit beta): ISO PMID:21115385
- Il10ra (interleukin 10 receptor subunit alpha): IMP PMID:19428551; ISO PMID:21115385
- Tyk2 (tyrosine kinase 2): ISO PMID:21115385
